Organism: Canis lupus familiaris
Source: Gene Ontology annotations
Aspect: cellular component
Further genes annotated only to more specific terms: 1490
Evidence codes: IBA biological aspect of ancestor; IEA electronic annotation

Genes annotated directly (6):
- A0A8I3P9Q7: is active in, IBA | located in, IEA
- COL6A1 (collagen type VI alpha 1 chain): is active in, IEA
- ITSN2 (intersectin 2): is active in, IBA
- LOC119867035 (intersectin-1-like): is active in, IBA
- MCOLN1 (mucolipin TRP cation channel 1): is active in, IEA
- TMEM163 (transmembrane protein 163): is active in, IEA

Genes annotated directly: located in, IEA (5):
APPL1, RAB29, PLCG2, EGFR, ABCA1

GO term: intracellular vesicle
Any vesicle that is part of the intracellular region.
Identifier: GO:0097708
Parent terms: is a vesicle; is a intracellular membrane-bounded organelle
Child terms with annotated genes: cytoplasmic vesicle (1498)
